# biotinidase deficiency

Organism: Xenopus laevis
Source: Alliance of Genome Resources disease annotations
Evidence codes: IEA electronic annotation

A multiple carboxylase deficiency that involves a deficiency in biotinidase as the body is not able to use biotin and results in biotin deficiency, and has material basis in homozygous or compound heterozygous mutation in the BTD gene on chromosome 3p25.

Associated genes (1):
- btd.L (biotinidase L homeolog): implicated via orthology, IEA based on BTD (Hsa)

Identifier: DOID:856
Synonyms: biotinidase deficiencies; BTD deficiencies; BTD deficiency; BTD-RELATED CONDITION; deficiency of biotinidase; juvenile-onset multiple carboxylase deficiency
Parent terms: is a autosomal recessive disease; is a multiple carboxylase deficiency
